ELF4 (E74 like ETS transcription factor 4)
Homo sapiens, ChEA3 tissue library, lung

Content: genes co-expressed with the factor in samples of this tissue

Co-expressed genes (300):
FLII, EIF4H, IRAK1, PLD2, VOPP1, PIP4K2C, TRIM25, PPP6R1, CDV3, GMEB2, RAVER1, RPS6KA4, EGFR, LANCL2, TMEM184B, POM121, MBOAT7, PANX2, ZNF488, KRT7, PEX5, UPF1, POM121C, KRT80, CYTH3,
LASP1, TRAF3, SF3A1, TBK1, PIEZO1, DIAPH1, PATL1, CLUH, ATXN2L, CCT6A, PTBP1, NACC1, MAP2K1, MAML1, EIF4G1, STK35, CDC42BPB, GEMIN4, PAK2, PABPC4, DLST, NKRF, DPH2, ABC7-481722F1.1, MICALL1,
TP53, YBX1, SLC71A2, TTLL12, EHD1, F3, RP1-4G17.5, TNK1, RAP1GAP2, SMCR8, PRPF8, CDK4, IMPDH1, TAP2, DAG1, TMEM86B, PSMD2, PKN1, CHMP1A, TAF5L, RAB35, SOX15, HNRNPA1P33, MAST2, RNF44,
KLK5, ATP6V1C1, KEAP1, GJB3, SERBP1, LRRC42, ZNF777, CACNG4, LARP1, WWC1, ATXN1L, EIF5A, FOXM1, PPIF, RXRA, RPUSD1, HNRNPUL2-BSCL2, SRCAP, MSN, CIZ1, MINK1, ZC3H18, HCFC1, KHSRP, FBRS,
RP11-22B23.2, OXSR1, DHX38, ADIPOR2, CHST3, REXO1, ADCK2, ZNF384, SPIN4, MAPKAPK3, XPO6, KIF1C, ZBTB33, EFHD2, PITPNA, BAG5, ALDH1A3, CARD11, JOSD1, ACTN4, GNB2, GNS, PTPRF, PXN, SMPD4,
TICAM1, HDAC1, SEC61G, SENP3, ARHGEF18, SSH3, JADE2, TRIM11, MAL, U2AF2, FAM53C, CARM1, NAT2, SP6, YWHAG, COTL1, ZNF865, ATN1, KHDRBS1, PELP1, RP11-565P22.6, WNT7B, CDKN2A, RELA, SEC24C,
CUL4B, EEIG1, NCAPD2, NLGN2, ANXA8, MYO1C, IPO13, CTDP1, ISY1-RAB43, ABCD1, IKBKGP1, ABR, TBC1D9B, CLCF1, NHSL3, CHERP, MARK2, PHF8, IPMK, SF1, SCAF1, GALNT2, EPHB6, PACS1, CHST11,
TJP2, UBQLN2, RNPEP, AKAP8, PLAGL2, INTS5, TMEM185B, GATAD2A, AZIN1, ZXDB, EMD, PLEKHG6, RP11-281P11.1, JDP2, PHC1P1, NAA50, JPH2, SUMF2, CS, OCRL, PCNX3, LRRC20, CHTF8, RAB15, FKBP4,
SART1, FPGS, TSPAN17, RP11-343C2.11, HIRA, ANXA11, FLNC, ZDHHC5, MGAT4B, RPE65, FAM199X, NDC1, VAV2, POLRMT, MEN1, ZDHHC18, C22orf23, RIC8A, TMEM250, GPC1, TNFRSF21, VGLL1, TENT4A, YTHDF1, TM9SF4,
KCNK1, ALOXE3, ESYT2, BRPF1, TDRD7, BMAL2, AIF1L, UBE2Z, CTAGE8, TMEM127, KLK6, BCL9L, SRMS, TOR1B, DNM2, TSR1, SAP130, NCEH1, ABTB2, LLGL1, AP5B1, ATG2A, RCOR1, PLPPR2, CNNM4,
ANXA8L1, UBE2H, RP5-878I13.2, SACK1G, PIK3R2, ANKRD2, CTD-2318O12.1, CNOT3, SLC9A6, HNRNPF, RAPGEF1, UBE2G1, BCAR3, PPAN-P2RY11, UGT1A3, OS9, TP53BP2, RIPOR1, HNRNPUL1, CTDNEP1, MLF2, SETD1A, LAS1L, KLK8, GOLPH3,
ELOCP19, TOP3A, HMGA1P5, TCOF1, HACD2, RNF26, FAM25C, ZDHHC7, PTGFRN, CAPN15, KLF16, GPR78, ZNF598, SBK3, VPS37C, PRKACA, MICB, RP11-177C12.1, REPIN1, FLOT2, NDST1, OGFR, IARS2, IL22RA1, ATIC
